Organism: Bos taurus
Source: Gene Ontology annotations
Aspect: cellular component
Evidence codes: IBA biological aspect of ancestor; IEA electronic annotation

Genes annotated directly (5):
- AHNAK (AHNAK nucleoprotein): located in, IEA
- FXR1 (FMR1 autosomal homolog 1): located in, IEA
- KRT19 (keratin 19): located in, IEA
- SMPX (small muscle protein X-linked): located in, IEA | is active in, IBA
- SYNM (synemin): is active in, IBA

GO term: costamere
Regular periodic sub membranous arrays of vinculin in skeletal and cardiac muscle cells, these arrays link Z-discs to the sarcolemma and are associated with links to extracellular matrix.
Identifier: GO:0043034
Parent terms: is a cellular anatomical structure; part of myofibril
